# inward rectifier potassium channel activity

Organism: Canis lupus familiaris
Source: Gene Ontology annotations
Aspect: molecular function
Evidence codes: IBA biological aspect of ancestor; IDA direct assay; IEA electronic annotation; ISS sequence or structural similarity

Enables the transmembrane transfer of a potassium ion by an inwardly-rectifying voltage-gated channel. An inwardly rectifying current-voltage relation is one where at any given driving force the inward flow of K+ ions exceeds the outward flow for the opposite driving force. The inward-rectification is due to a voltage-dependent block of the channel pore by a specific ligand or ligands, and as a result the macroscopic conductance depends on the difference between membrane voltage and the K+ equilibrium potential rather than on membrane voltage itself.

Genes annotated directly (7):
- KCNE2 (potassium voltage-gated channel subfamily E regulatory subunit 2): contributes to, IEA
- KCNH2 (potassium voltage-gated channel subfamily H member 2): enables, IDA PMID:11417212; IBA; IEA
- KCNH6 (potassium voltage-gated channel subfamily H member 6): enables, IBA; IEA
- KCNH7 (potassium voltage-gated channel subfamily H member 7): enables, IBA; IEA
- KCNJ2 (potassium inwardly rectifying channel subfamily J member 2): contributes to, IBA | enables, IEA; ISS
- KCNJ3 (potassium inwardly rectifying channel subfamily J member 3): contributes to, IBA; IEA | enables, IEA
- KCNJ8 (potassium inwardly rectifying channel subfamily J member 8): contributes to, IBA; IEA | enables, IEA

Genes annotated directly: contributes to, IBA | enables, IEA (8):
- KCNJ1 (potassium inwardly rectifying channel subfamily J member 1)
- KCNJ10 (potassium inwardly rectifying channel subfamily J member 10)
- KCNJ11 (potassium inwardly rectifying channel subfamily J member 11)
- KCNJ13 (potassium inwardly rectifying channel subfamily J member 13)
- KCNJ14 (potassium inwardly rectifying channel subfamily J member 14)
- KCNJ15 (potassium inwardly rectifying channel subfamily J member 15)
- KCNJ16 (potassium inwardly rectifying channel subfamily J member 16)
- KCNJ9 (potassium inwardly rectifying channel subfamily J member 9)

Genes annotated directly: enables, IEA (5):
- A0A8I3N421
- KCNH3 (potassium voltage-gated channel subfamily H member 3)
- KCNJ12 (potassium inwardly rectifying channel subfamily J member 12)
- KCNJ6 (potassium inwardly rectifying channel subfamily J member 6)
- KCNN3 (potassium calcium-activated channel subfamily N member 3)

Identifier: GO:0005242
Synonyms: Kir channel activity
Parent terms: is a voltage-gated potassium channel activity; is a ligand-gated monoatomic cation channel activity
Child terms with annotated genes: ATP-activated inward rectifier potassium channel activity (3); G-protein activated inward rectifier potassium channel activity (4)
